WAY-627083
Homo sapiens, Probes & Drugs

Targets (4):
- ALDH1A1 (aldehyde dehydrogenase 1 family member A1): biochemical pActivity 4.4
- MAPT (microtubule associated protein tau): biochemical pActivity 5.55
- PTPN11 (protein tyrosine phosphatase non-receptor type 11): biochemical pActivity 4.7
- RORC (RAR related orphan receptor C): biochemical pActivity 5.15
